Organism: Rattus norvegicus
Source: Gene Ontology annotations
Aspect: cellular component
Evidence codes: IDA direct assay; ISO sequence orthology

Genes annotated directly (2):
- Myo7a (myosin VIIA): located in, IDA PMID:21709241
- Ush1c (USH1 protein network component harmonin): located in, ISO

GO term: upper tip-link density
An electron-dense plaque at the upper end of a stereocilia tip link that provides the anchor in the stereocilia membrane on the side of the stereocilium where the tip link ends.
Identifier: GO:1990435
Synonyms: UTLD
Parent terms: is a stereocilia tip-link density
